# endomembrane system

Organism: Mus musculus
Source: miEAA, miRPathDB GO Cellular component mature

microRNAs (4):
mmu-miR-27a-5p, mmu-miR-7650-3p, mmu-miR-1960, mmu-miR-1191b-3p
